Organism: Mus musculus
Source: Alliance of Genome Resources disease annotations
Evidence codes: IEA electronic annotation

Associated genes (2):
- Tnf (tumor necrosis factor): marker via orthology, IEA based on Tnf (Rno)
- Tnfrsf1a (tumor necrosis factor receptor superfamily, member 1a): marker via orthology, IEA based on Tnfrsf1a (Rno)

Disease: root resorption
Resorption in which cementum or dentin is lost from the root of a tooth owing to cementoclastic or osteoclastic activity in conditions such as trauma of occlusion or neoplasms. (Dorland, 27th ed)
Identifier: DOID:14550
Parent terms: is a tooth resorption
